Hypophosphatasia
Homo sapiens, Enrichr library Rare Diseases AutoRIF ARCHS4 Predictions

Set type: genes associated with a disease
Resource: https://amp.pharm.mssm.edu/geneshot/

Genes (200):
PFKFB3, MAPKAPK2, RAB11FIP5, FOSL2, TNFRSF1A, H6PD, USF2, NFE2L1, FAM20C, PNPLA6, MGAT1, TLN1, ERGIC1, GNAI2, CAPNS1, SLC16A3, TNIP1, INF2, SIRPA, EFEMP2, CDC42BPB, ANKRD52, AKT1S1, CYB5R3, AGPAT3,
MED25, NAGLU, SEC61A1, TMEM63B, DNASE1L1, HDLBP, PRKACA, SKI, SLC39A7, PXN, ARHGEF10L, LAMP1, RRBP1, SLC39A13, TRIM8, FURIN, TSPAN4, LRP10, ZSWIM8, CHPF, BCL3, RPS6KA4, TPD52L2, VASN, SLC12A4,
ZNF865, COL16A1, RCN3, RAB5C, SUPT6H, TICAM1, SH3BP5L, FLII, STEAP3, FBRS, KIF1C, DNM2, P4HB, MGAT4B, NIBAN2, CAMTA2, CKAP4, TBC1D9B, TTYH3, TBC1D2B, TMBIM1, CNOT12, BCL9L, IL13RA1, PLXNB2,
CD151, MMP14, CAPN1, PIP5K1C, PLOD1, COL6A1, PGAP6, UPF1, LMNA, MYH9, NOMO2, OGFR, ARHGEF11, MVP, LRP1, TOM1, ITGB5, CENPB, CHAD, ESRRA, TGOLN2, TPCN1, NDST1, SRC, CUEDC1,
GRINA, TIMP2, GAK, SLC38A10, MYOF, NUCB1, AKT1, TNS3, CLPTM1, MYO1C, ACTN1, TESK1, PPP1R12C, CTDSP1, PTPN23, GNS, SPSB1, SNX9, TMEM184B, ERF, PACSIN2, WDR1, GAS6, EHBP1L1, NCOR2,
TGFB1, EHD1, PPARD, SBF1, CHPF2, GAA, ATRN, TFE3, CHMP4B, ANO6, SURF4, METRNL, ZYX, MAFK, WDR81, LASP1, ISY1-RAB43, BCAR1, INPPL1, SH3PXD2A, MAN2B1, SBNO2, VPS37C, RXRA, ZC3H7B,
KIAA2013, SORBS3, COL6A2, ANGPTL2, SLC4A2, RAB35, COL10A1, MRC2, CDC42EP1, WDTC1, PXDC1, MXRA8, ACTN4, SEPTIN9, OGDH, ZDHHC5, GNB2, ANXA11, CEBPB, RNH1, NOMO1, SNX33, INTS1, CTSA, TRIP10,
KIF13A, CLCN7, HTRA1, FKBP10, PLEKHM2, DLST, GRN, GAS2L1, SZRD1, SDF4, TAOK2, MOGS, LAMB2, SMPD1, RRAS, ABCD1, MINK1, ZBTB47, EHD2, EMILIN1, ANAPC2, TMEM127, CRTAP, SCAF1, CD81
